Organism: Homo sapiens
Source: DisGeNET, all sources
Class: Neoplastic Process

Score below 0.1, mostly text-mined (25):
ABL1, BCR, BCL2, IGH, MYC, TP53, PARP1, CD19, CDKN2A, FGFR1, IRF8, IL2RA, IL3RA, IRF4, ISG20, PAX5, PBX1, RB1, TCF4, TCF3, TEF, ZMYM2, IKZF1, IL24, FOXP1

Disease: Precursor B-lymphoblastic lymphoma/leukemia
UMLS: C0862030
